Disease: autosomal recessive spondylometaphyseal dysplasia, Megarbane type
Species: Homo sapiens
Database: GenCC gene-disease validity submissions
Identifier: MONDO:0013223

Genes (1):
- PAM16 (presequence translocase associated motor 16): limited (autosomal recessive, Ambry Genetics); strong (autosomal recessive, Labcorp Genetics (formerly Invitae)) PMID:24786642 PMID:27354339; supportive (autosomal recessive, Orphanet) PMID:24786642; strong (autosomal recessive, PanelApp Australia) PMID:24786642 PMID:27354339
